Set: PMC9377669-tx1c00392 Si 002.xlsx-Leflunomide-ZNF503 ZNF503
Species: Homo sapiens
Database: Enrichr library Rummagene transcription factors
Study: PMC9377669
Set type: gene sets mined from supplementary tables of open-access papers
Resource: https://rummagene.com/

Genes (660):
ALDH1L2, PREX2, GPR83, TCAF1, RASSF8, LAMP5, SCNN1G, HERPUD1, DAZ3, CXCR2, HMGCS1, UNC93A, LIFR, JDP2, ZNF732, PHLDA1, MAMDC2, TLE4, APCDD1, ANKLE1, LTN1, PYHIN1, CBL, H1-2, DMXL1,
TAFA2, PLA2G4A, MECOM, NRIP1, FAM167A, AKAP9, MINDY2, MAFF, ACTG2, SUPT16H, ATRX, FGF8, UBE2D3, EGR3, FST, ARID5B, LMO2, DHRS2, TMEM150C, APOBEC3G, HAS3, PRKCB, GPM6A, GAL, ALG5,
ZMYM2, SYNE2, TRDMT1, DLG1, INSM1, IL17RD, TRIM9, VGLL3, ANKRD37, CALCR, LRCH2, MORF4L2, AGTPBP1, MEIOC, ABCG1, PLAAT1, NPTX2, ZDHHC21, NEDD9, NEFM, MKX, CD44, ZFR, CDH11, MZT1,
PYY3, RARB, HOXA1, DNAJC15, TEX15, FOSL1, VCAN, TWIST1, ADGRV1, SKIC3, SLC1A4, PDZRN3, LAYN, BDNF, LIN7A, MAP9, MT1X, PITX2, SAMD4A, NCAM1, KCTD16, DLK1, KIF14, NAA30, DIO2,
DDX17, MEGF10, PCK2, SLC38A4, BDP1, ATP6V0A4, SLC1A2, CELF4, DLX6, FAR1, GEN1, HPGD, ELOVL2, NAALAD2, CH25H, ETS1, RESF1, NIBAN1, DLGAP1, HEATR3, PCDH19, ST8SIA1, APOBEC3B, LACC1, PNISR,
SELENOP, SCD, CRYBG1, SFRP1, B3GALT5, PRKAA2, PGK1, PTGER4, ZNF90, RPAIN, RORA, AKR1C2, MSX1, GTSF1, SPRY4, PNMA2, HNRNPU, ETV5, FAT3, FAM162A, FZD10, G3BP1, CTH, EML1, MFAP3L,
GDF3, GABRB2, ASPM, YBX3, VMA21, EIF5B, GPRIN3, HOXB8, CBX4, SMARCA2, NRK, EPHB1, PUS7L, UBE2QL1, FUT9, TNFAIP6, ERI1, MRPS15, ABHD12B, SOX2, PRRX1, PLEKHA2, SFRP2, HOXB3, FGFBP3,
CCN2, SERPINE1, TRMT10A, TM6SF1, CNTNAP2, FEZ1, TNF, RASSF4, SLC39A8, KNL1, FOXG1, DACH1, VIL1, PRDM5, NANOGP8, STMN2, TPR, FILIP1, SH2B3, LY75, OGFRL1, GABRA5, CTCFL, ME1, CXCL6,
ACTC1, IFRD1, DSEL, SEMA3C, SMIM10L2B, CDA, JMJD1C, CPT1A, DKK4, APOBEC3F, SMIM10, ZNF711, TNFRSF19, KRT19, PRELID2, TAGLN, KIF26B, ATP1B3, NANOG, HTR1D, MIXL1, CYP26A1, TAFA4, CREB5, IQCH,
FAM13C, CENPF, ZBTB10, LEFTY1, DMRT1, MBNL3, NRXN3, PCDH18, DUSP9, MYRFL, KMT2A, CYP1B1, SLITRK5, NR5A2, BMP2, SLC16A7, GADD45B, RSF1, CFAP95, AP1AR, VWDE, IL15, THBS2, RORB, WNT8A,
TSHZ1, FOXA2, CEBPB, RTN1, ZCCHC12, NFE2, TNFSF9, JUN, WDR76, ARHGAP5, PAWR, OTX2, LIMCH1, RAC1, SOX3, S1PR3, METTL9, APOBEC3D, VDAC3, VPS13A, MANEA, ARHGAP29, IKZF2, FGF19, GATM,
STC2, KIF21A, EGR1, BCLAF1, ANXA3, LHFPL6, RAB30, SMIM10L2A, LRRC2, IER3, ZCCHC18, AQP3, CENPE, CHAC1, DAZ2, GDF15, STON2, RUNDC3B, ZNF716, HAS2, REL, RTKN2, WDR72, ZNF385C, FZD3,
ST6GAL2, EEA1, AMIGO2, HEY1, ETS2, KDR, TBX3, HINT3, PPFIBP1, KLHL14, NSL1, ANKRD12, PCSK9, FGF21, CCDC18, NCKAP1, THBS1, TAC1, PIK3C2A, HOXA3, FSTL5, SOX9, SERPINB9, CNTN1, TSGA10,
DESI2, GSAP, ZNF728, PHLDB2, DIS3, DAZ1, PCDH8, PAPLN, ETV4, SERPINE2, NKTR, ARX, DSC2, TMCC3, DLX5, BNC2, CALCA, CXCL14, OPRK1, RAB39B, AFF4, ZNF638, B3GNT7, SCIN, TAP2,
MOBP, MAP2, ID4, CUZD1, PLCL2, ZNF708, PSMA5, DDIT4, ANO4, SPP1, IGFBPL1, RSPO3, FOS, STOX1, FBLL1, PCDH10, PNN, ZIC1, MNDA, PATJ, ZCCHC7, PHACTR2, CCL26, VLDLR, MSRB3,
PPP1R3B, MSX2, NEFH, RPL37AP8, STC1, UNC5A, API5, AFF3, ACTA1, PRICKLE1, ZNF729, RBAK, GREB1L, GADD45G, DST, ZNF91, ZNF770, SLC10A4, ADGRG6, LZTS1, EED, ZNF726, BRCA2, ST8SIA4, LAMP3,
ZNF490, TFPI2, AREG, AKR1C4, NRXN1, TSC22D3, LRRC3B, SLC7A11, IGFBP3, ATF5, NLGN1, RBM24, DUSP5, RABGAP1L, LEFTY2, HHEX, LRATD1, RBM41, PRRC2C, TNFRSF11B, ZNF703, COLEC12, SMG1, MAP7D2, MT2A,
SLC18A2, HOXD1, CDK6, CCDC88A, PRTG, GNAL, VEGFA, PRR14L, DAZL, GOLGA4, HRK, ARMH4, CACNA2D1, JCAD, NIPBL, RASEF, DUSP6, SFPQ, CXCL5, CCDC92, INHBE, RBMS3, LIX1, AKR1C3, ETV1,
ACSL1, WNT5A, ARHGAP24, SERPINB1, SULF2, RHOB, CLGN, BOLA2, MYCT1, NUCKS1, TIMP3, DAZ4, DNER, EDNRB, HEATR1, CDX2, MAFB, PANK2, B3GALNT1, LRAT, RET, ZNF208, ZEB2, TRIB3, SATB2,
DKK1, ALG10B, PGAP1, STYX, CLDN11, SHISA3, LPAR6, NODAL, CPM, CFAP97, PLXNC1, JAKMIP2, PDLIM3, CCNA1, FGF2, ARRB1, NPL, ABAT, HOXA5, RGS16, MATN3, PAG1, FSD1L, KLF4, LYPD1,
RBM20, DYNC1I1, NHLH2, EDAR, NTRK2, VWA5B1, TTC39B, RGMB, BRIP1, MEIS2, SLC25A13, MDM2, AFDN, TMF1, PTGR3, VSNL1, PTCHD1, P2RY1, H2BC5, CDK1, RAB3IP, PRNP, PHLDA2, CCT4, CLMP,
WDR17, LY75-CD302, SLITRK4, CDX1, FANCB, TMEM170B, SKAP2, GABBR2, TNFSF11, RUFY2, ZNF107, ELMOD1, H1-4, PROX1, MGARP, TMEM33, SREK1, ZDBF2, IGFBP7, MACC1, NASP, FGF4, FAM76B, ELAVL3, CALB1,
DTNA, SLC16A3, RERG, SFN, PCDH17, KIF1A, CHD2, ID1, COL6A1, ZNF117, AURKA, G0S2, TRH, BOD1L1, SPRY2, ENC1, ANXA1, CCDC186, APELA, ZNF718, LY6G6D, PYY, APOBEC3H, PLEKHH2, EOMES,
NFE2L3, FGD4, BOLA2B, ESCO1, TMEFF2, PAX3, FBXO22, SLC12A1, CCR7, ZNF595, DHRS3, MICU3, OSBPL8, GPAT3, ABCG2, CEP290, PLAT, TFAP2A, HOXB1, PCDH7, TMTC3, DPP10, HSPA2, SHISA2, CTHRC1,
DUSP4, XK, LMO3, EPAS1, MMP16, MPPED2, THRB, CXCR4, ZFPM2, NEK3, TBXT, GATA4, WIF1, H1-3, AKR1C1, ZNF99, PPP4R4, TTC3, ACKR3, MED18, NANOGP1, ATP6V0E1, RPL14, HOXB2, HUNK,
ADAMTS18, DDX6, FLT1, EGFL6, HTR7, DDIT3, PRSS35, RPS11, MYO5B, FAM162B, CHST15, SMCHD1, PARL, CLCN5, IRX1, EEF1D, FOXP2, RIN2, PRDM1, SSTR1, TNMD, PLAGL1, DCLK1, ALG10, TBC1D32,
ABCA1, ESYT2, RPL37A, HS6ST2, TENM2, GLB1L3, FILIP1L, WDHD1, LCK, FBXL13
